rno-miR-463-3p
Rattus norvegicus, miRDB v6.0

Method: targets predicted by MirTarget, scored from 50 to 100; a score above 80 is most likely real

Predicted targets, score 80 to 90 (12):
- Dars1 (aspartyl-tRNA synthetase 1)
- Grid2 (glutamate ionotropic receptor delta type subunit 2)
- Itga8 (integrin subunit alpha 8)
- Snx16 (sorting nexin 16)
- Tmem47 (transmembrane protein 47)
- Klrk1 (killer cell lectin like receptor K1)
- Kcnv1 (potassium voltage-gated channel modifier subfamily V member 1)
- Mdh1 (malate dehydrogenase 1)
- Mrpl9 (mitochondrial ribosomal protein L9)
- Stau2 (staufen double-stranded RNA binding protein 2)
- Ptbp3 (polypyrimidine tract binding protein 3)
- Gls (glutaminase)

Predicted targets, score 90 to 100 (10):
- Tfdp1 (transcription factor Dp-1)
- Man1a1 (mannosidase, alpha, class 1A, member 1)
- Slco1b2 (solute carrier organic anion transporter family member 1B2)
- Bivm (basic, immunoglobulin-like variable motif containing)
- Hbp1 (HMG-box transcription factor 1)
- Serpinb2 (serpin family B member 2)
- Slc6a1 (solute carrier family 6 member 1)
- Ntrk2 (neurotrophic receptor tyrosine kinase 2)
- Hira (histone cell cycle regulator)
- Opn3 (opsin 3)
